# Junctional Epidermolysis Bullosa

Organism: Homo sapiens
Source: Enrichr library DisGeNET
Set type: genes associated with a disease
Resource: https://www.disgenet.org

Genes (13):
- COL17A1 (collagen type XVII alpha 1 chain)
- COL7A1 (collagen type VII alpha 1 chain)
- CXCL8 (C-X-C motif chemokine ligand 8)
- DST (dystonin)
- ITGA3 (integrin subunit alpha 3)
- ITGB4 (integrin subunit beta 4)
- LAD1 (ladinin 1)
- LAMA3 (laminin subunit alpha 3)
- LAMA5 (laminin subunit alpha 5)
- LAMB3 (laminin subunit beta 3)
- LAMC1 (laminin subunit gamma 1)
- LAMC2 (laminin subunit gamma 2)
- PLA1A (phospholipase A1 member A)
